Lung Diseases Interstitial
Homo sapiens, miEAA, MNDR precursor

microRNAs (12):
hsa-mir-1184-1, hsa-mir-124-2, hsa-mir-124-3, hsa-mir-151a, hsa-mir-1972-1, hsa-mir-203a, hsa-mir-371a, hsa-mir-451a, hsa-mir-486-1, hsa-mir-509-1, hsa-mir-663a, hsa-mir-664a
